Organism: Homo sapiens
Source: Harmonizome dataset HMDB Metabolites of Enzymes
Set type: metabolite
Association: protein-metabolite associations by manual literature curation
Measurement: association by literature curation

Genes (34):
APOA1, APOA4, APOA5, APOB, APOC3, APOE, CD36, CEL, CES1, CETP, CPT1A, CPT1B, CPT2, DGAT1, DGAT2, LIPA, LIPC, LIPE, LIPF, LIPG, LPL, MGLL, MOGAT1, MOGAT2, MOGAT3,
MTTP, P4HB, PLB1, PNLIP, PNLIPRP1, PNLIPRP2, PNPLA3, PNPLA4, SLC27A1

Set: TG(20:1(11Z)/22:6(4Z,7Z,10Z,13Z,16Z,19Z)/20:3n6)
Link: http://www.hmdb.ca/metabolites/HMDB50839
